Gene list: Yolk sac tumor
Species: Homo sapiens
Database: Enrichr library Rare Diseases AutoRIF Gene Lists
Set type: genes associated with a disease
Resource: https://amp.pharm.mssm.edu/geneshot/

Genes (165):
GATA6, MARCO, PDGFRA, ALB, FGF2, NRAS, MSH2, KRAS, EGF, SOX17, SOX10, GAL, SOX9, BAX, ZBTB16, LCT, PGC, CD4, SRY, AMACR, MDM2, PDCD1, SCT, HMGA1, CCL4,
NAPSA, RUNX1, C5, AMH, PTS, BAK1, ABO, FLI1, VHL, PDGFRB, PATZ1, BCR, KRT7, GATA4, CYP17A1, GEM, GDA, AIDA, GPC3, TTPA, ERAS, POU5F1, TEK, UTF1, MLH1,
FOS, CDKN1B, WT1, MOS, BLM, ACE, APC, TRPM2, SELL, GFAP, CCS, TGFB1, TFAP2A, APOE, GPI, CD99, BAD, THBS1, PCNA, TAL1, TF, TOP2A, KPNA2, CDX2, CD34,
SALL4, HIF1A, PTEN, AGA, REN, CASP3, NSF, EBP, KIT, TFAP2C, RUNX3, TCF3, SMARCB1, ADM, MYC, SNRPN, PAX2, RET, SRC, GAN, ERBB2, YY1, MKI67, AURKB, CD274,
FGF4, HRAS, TG, EPO, HLA-G, DPPA3, TNF, CASP8, PDPN, HLA-A, CCND2, YAP1, NODAL, APOB, F9, MOK, NEK2, FOXA1, INA, RUNX1T1, TANK, MYB, CALB2, GATA3, SP1,
SACS, PIP, CEACAM5, BRAF, CD68, FOXL2, CDKN1A, HMGA2, CDKN2A, DAB2, EFS, TTR, AFP, HIRA, EPCAM, GDNF, PROM1, FOXA2, PLG, PRDM14, GDF3, DMRT1, SOX2, SF1, NANOG,
CA2, C2, CX3CR1, BMP2, ALPP, EGFR, SRI, CPM, RARA, MUC4, PAX8, OSCAR, VIP, TCL1A, APEX1
